GO term: multicellular organismal reproductive process
Species: Caenorhabditis elegans
Database: Gene Ontology annotations
Description: The process, occurring above the cellular level, that is pertinent to the reproductive function of a multicellular organism. This includes the integrated processes at the level of tissues and organs.
Identifier: GO:0048609
Synonyms: reproductive process in a multicellular organism
Parent terms: is a reproductive process
Child terms with annotated genes: gamete generation (267); insemination (1); reproductive behavior (110); cellular process involved in reproduction in multicellular organism (190); ovulation (13); sperm ejaculation (1); regulation of brood size (4)
Aspect: biological process
Further genes annotated only to more specific terms: 366
Evidence codes: IMP mutant phenotype

Genes annotated directly (1):
- eat-2 (Neuronal acetylcholine receptor subunit eat-2): involved in, IMP PMID:15141086
